Organism: Homo sapiens
Source: miEAA, GO Annotations mature

microRNAs (5):
- hsa-miR-101-3p
- hsa-miR-214-3p
- hsa-miR-22-3p
- hsa-miR-221-3p
- hsa-miR-485-5p

microRNA set: negative regulation of necroptotic process (GO:0060546)
